Organism: Xenopus laevis
Source: Gene Ontology annotations
Aspect: biological process
Evidence codes: IEA electronic annotation

Genes annotated directly (1):
- tsr3.L (TSR3, 20S rRNA accumulation, homolog (S. cerevisiae) L homeolog): acts upstream of or within, IEA

GO term: enzyme-directed rRNA pseudouridine synthesis
The intramolecular conversion of uridine to pseudouridine during ribosome biogenesis where the enzyme specifies the site that becomes pseudouridylated without using a guide RNA.
Identifier: GO:0000455
Parent terms: is a rRNA pseudouridine synthesis
